Structure: rect_VR
Species: Caenorhabditis elegans
Database: WormBase anatomy annotations
Description: Rectal epithelial cells, adjacent to intestino-rectal valve, have microvilli
Identifier: WBbt:0004776
Parent terms: is a rectal gland cell

Genes expressed here (13):
- C33H5.13 (CYSTM domain-containing protein): enriched, WBPaper00061340; WBPaper00061651
- act-5 (Actin): WBPaper00025171 | enriched, WBPaper00061651
- ast-1 (Transcription factor ast-1): WBPaper00027206
- grd-1 (Ground-like domain-containing protein): WBPaper00003717
- pdf-1 (Pigment dispersing factor homolog pdf-1): WBPaper00035124
- elt-3 (Transcription factor elt-3): WBPaper00003515 | enriched, WBPaper00061651
- ifa-4 (Intermediate filament protein ifa-4): enriched, WBPaper00061340; WBPaper00061651
- nac-2 (Sodium-dependent high-affinity dicarboxylate transporter 2): WBPaper00006117
- egl-26 (Egg-laying defective protein 26): WBPaper00005103
- pnc-1 (nicotinamidase): WBPaper00035288
- ipla-1 (Intracellular phospholipase A1): WBPaper00031898 | enriched, WBPaper00061651
- pdf-2 (Pigment dispersing factor homolog pdf-2): WBPaper00035124
- F22H10.3 (Spore coat protein): enriched, WBPaper00061340; WBPaper00061651

Genes expressed here: enriched, WBPaper00061340 (297):
aars-2, abhd-3.1, ads-1, age-1, agl-1, aip-1, akir-1, aldo-1, ama-1, aph-1, aprt-1, aptf-1, atg-5, B0001.4, B0222.15, B0511.11, bar-1, C01F6.14, C01G10.9, C01H6.4, C04E7.3, C09E9.1, C09G1.4, C13B4.1, C16C4.17,
C17G1.5, C24F3.2, C24H11.5, C25H3.17, C26C6.4, C27D6.1, C30F8.3, C31H5.5, C34F6.10, C43H6.4, C44B7.11, C50D2.2, C50F2.2, C51E3.10, C56C10.9, caap-1, cah-1, cal-4, casy-1, cdc-25.1, cdh-5, cdh-9, ceeh-2, ceh-89, cfim-1,
cfim-2, cmtr-1, cnnm-3, col-118, col-34, coq-4, cpn-4, cth-2, cul-3, cutl-18, cutl-3, cyd-1, cyk-3, cyp-35A2, cysl-1, cyy-1, D2023.4, daf-6, dbd-15, dmd-7, dut-1, eif-3.D, ell-1, end-3, enu-3.2,
epic-1, eva-1, F02C12.3, F08D12.2, F10E9.11, F13D11.4, F18E9.1, F18E9.4, F19B6.1, F21D9.11, F25H9.2, F27D4.7, F28F9.2, F30F8.9, F32A11.1, F32D8.7, F33G12.3, F35G2.1, F36A2.9, F36H9.7, F37F2.2, F38B6.6, F41C3.7, F44B9.8, F44E2.4,
F44E5.5, F46C3.6, F46C5.6, F46E10.2, F46G11.6, F48C1.6, F49E2.2, F49H12.3, F54F12.2, F59F5.7, fbxa-51, fbxb-115, fbxb-77, fis-2, flp-11, frm-4, frm-5.1, gly-20, gon-2, gop-1, gos-28, gpa-15, grl-11, gst-16, gtl-2,
H10D18.1, herc-1, hhat-1, hlh-13, hlh-16, hpo-9, hrpu-1, hsp-16.41, hsp-16.48, hst-3.1, hum-5, ida-1, idpp-12, ins-30, irx-1, jtr-1, K03B4.1, K05B2.4, K07C5.2, K08E4.3, K09F6.13, K10C8.4, K11C4.2, kcc-2, kin-2,
lab-2, lbp-9, lec-2, lev-10, lon-1, lpr-1, lsm-1, M03F4.6, M106.3, M176.5, M7.12, magu-2, mam-5, marc-4, max-1, mcm-4, meic-1, metl-9, mlh-1, mlt-8, mtm-6, mtp-18, ndx-3, nepr-1, nfya-2,
nhr-71, nhr-91, nlp-24, nlp-3, nlp-48, nlp-67, npp-23, nspb-11, nssp-89, nsy-4, ntl-2.2, nurf-1, paqr-3, pas-3, pas-4, pbs-7, pgal-1, polh-1, pqn-51, prmt-7, ptl-1, ptr-10, ptr-11, pycr-4, R03G5.6,
R05D3.9, R107.5, R13H4.2, R186.8, rpc-25, sax-1, scrm-1, sds-22, sdz-24, sec-23, serr-1, set-15, sipa-1, sir-2.2, sir-2.4, slc-17.1, slrp-1, smg-9, smp-1, sng-1, snrp-27, sox-2, spia-1, svop-1, T01C8.2,
T03F1.11, T04F8.9, T05A12.3, T08B2.4, T09B9.5, T10E9.8, T10F2.2, T12C9.7, T19B10.5, T19C3.2, T19D12.6, T20G5.8, T24A6.1, T25B9.3, T28D9.4, taf-7.1, tag-275, tag-322, tfbm-1, timm-23, tsp-10, ttr-3, ufm-1, ula-1, unc-10,
unc-47, unc-79, vha-19, vps-36, vps-50, W06A11.1, W08A12.3, W09G3.1, W09G3.8, wip-1, wrm-1, xpf-1, Y116A8B.1, Y14H12B.1, Y17D7C.6, Y18H1A.2, Y32B12B.4, Y32G9B.1, Y39E4B.5, Y40B10A.9, Y41D4A.6, Y41E3.7, Y43F8B.2, Y48E1C.2, Y49A3A.3,
Y53C12A.3, Y53F4B.27, Y54E2A.4, Y55F3AM.13, Y57A10A.8, Y57A10C.9, Y62E10A.19, Y97E10AR.6, ZC250.2, ZC412.10, zipt-1, ZK1067.3, ZK154.5, ZK154.6, ZK380.5, ZK402.3, ZK512.4, ZK546.5, ZK632.2, ZK816.1, ZK899.1, znf-474

Genes expressed here: enriched, WBPaper00061651 (161):
fbxa-77, Y55F3AM.11, fbxa-29, F09C8.1, lbp-6, C50B8.5, F53A9.6, dpy-11, ZK795.6, C45G9.6, lron-7, F39E9.1, gst-20, F13B6.3, lec-9, F35E12.10, lec-3, clec-233, tsp-1, W04B5.3, F56B6.6, ZC239.4, galt-1, fbxa-105, ifc-2,
unc-94, T23F2.3, F37C4.5, ZC250.4, F08G2.5, ral-1, fath-1, mlc-4, dhs-22, C50B8.4, Y46H3A.4, vgln-1, clc-20, C08F11.13, cpi-1, F14B8.6, F53B2.8, C32F10.4, F33D11.16, cal-5, cdf-1, cyn-5, pcp-4, tat-5, C07E3.3,
R10H1.1, act-1, fbxa-91, F53A9.8, Y39B6A.5, nex-3, lec-1, C04C3.9, C54F6.20, cpr-3, Y119D3B.21, obr-1, hsp-25, T25D10.1, tank-1, T04B8.5, H20E11.1, T07D3.4, lec-10, cyp-33C8, C35B1.5, F14B8.5, F22F4.9, F01G10.6, elo-1,
M02H5.8, lec-6, paic-1, seu-1, F54D1.6, lec-4, fip-3, mlc-7, nspb-5, faah-1, gpa-17, C15H9.11, F14D2.19, C02D5.4, F13B6.2, Y69H2.3, C34D4.4, inx-20, C49A9.9, F08B12.4, asp-4, clc-1, fbxa-14, lec-11, ZK1055.7,
K08D8.12, F23H12.3, yop-1, ifb-1, C25E10.8, dlc-1, hic-1, K08D8.6, F23A7.8, skr-3, vps-32.1, nrfl-1, rab-11.1, vps-20, hsp-3, asp-8, gst-7, erm-1, tsp-2, F46G10.1, txt-9, gst-22, ZK836.3, ttr-23, ZC53.22,
vab-10, C49A9.6, C16B8.3, F56C3.8, did-2, pugs-6, dve-1, act-2, K08F8.7, F07C3.9, Y37D8A.16, vps-24, cld-9, slc-30A9, T02C5.1, rcs-1, tap-1, lec-12, fkb-1, lec-8, Y75B12B.3, itx-1, F35E12.6, F10A3.17, vamp-8,
nspb-1, C49A9.5, idh-1, F53A9.7, abt-4, B0205.13, valv-1, Y51H4A.8, aex-5, rmd-2, fos-1
